Structure: fat body
Species: Drosophila melanogaster
Database: Alliance of Genome Resources curated wild-type expression
Description: Collective term for the masses and sheets of adipose tissue that are distributed throughout the organism's body. The adult and larval fat bodies are composed of different cell lineages, but perform the same main function of fat storage (Musselman and Kuhnlein, 2018).
Identifier: FBbt:00005066
Parent terms: is a portion of tissue; part of adipose system
Child terms with annotated genes: embryonic/larval fat body (488); adult fat body (223)
Further genes annotated only to more specific terms: 642

Genes expressed here (37):
- how (held out wings): (prepupal stage P1, immunohistochemistry) PMID:16732586; (prepupal stage P1, northern) PMID:16732586
- Tig (Tiggrin): (embryonic stage 14, RNA in situ) PMID:7924982
- Lk6 (Lk6 kinase): (adult stage, in situ reporter) PMID:12882353; (adult stage, in situ reporter) PMID:15186745
- nAChRalpha1 (nicotinic Acetylcholine Receptor alpha1): (larval stage, RNA in situ) PMID:14505573
- Lsd-2 (Lipid storage droplet-2): (third instar larval stage, in situ reporter) PMID:12676093; (third instar larval stage, RNA in situ) PMID:12676093
- Lsp2 (Larval serum protein 2): (wandering third instar larval stage, in situ reporter) PMID:12466195; (third instar larval stage, in situ reporter) PMID:15545626
- ohgt (ohgata): (third instar larval stage, immunohistochemistry) PMID:27702999
- Ilp6 (Insulin-like peptide 6): (late third instar larval stage, RT-PCR) PMID:20059956
- l(3)73Ah (lethal (3) 73Ah): (larval stage, northern) PMID:7590267; (adult stage, northern) PMID:7590267
- ftz-f1 (ftz transcription factor 1): (pharate adult stage P14, immunohistochemistry) PMID:24611773
- Mgstl (Microsomal glutathione S-transferase-like): (late extended germ band stage, RNA in situ) PMID:10940555; (embryonic stage 8, RNA in situ) PMID:10940555; 10 more
- Atpalpha (Na pump alpha subunit): (third instar larval stage, in situ reporter) PMID:11691629
- foxo (forkhead box, sub-group O): (third instar larval stage, western) PMID:20005803
- LanB1 (LanB1): (embryonic stage, immunohistochemistry) PMID:1425586
- mfas (midline fasciclin): (adult stage, RNA in situ) PMID:15056610
- Thor (thor): (larval stage, in situ reporter) PMID:8725239; (adult stage, in situ reporter) PMID:8725239
- Col4a1 (Collagen type IV alpha 1): (embryonic stage, in situ reporter) PMID:8725239; (adult stage, in situ reporter) PMID:8725239; 4 more
- glob1 (globin 1): (pharate adult stage P8, RNA in situ) PMID:12048208; (pupal stage P5(ii), RNA in situ) PMID:12048208; 33 more
- mir-8 (mir-8 stem loop): (third instar larval stage, northern) PMID:20005803; (third instar larval stage, in situ reporter) PMID:20005803
- ppl (pumpless): (larval stage, in situ reporter) PMID:14505573
- srl (spargel): (third instar larval stage, RT-PCR) PMID:19910925
- Cat (Catalase): (prepupal stage P4(ii), immunohistochemistry) PMID:15101064; (pharate adult stage, immunohistochemistry) PMID:15101064; 29 more
- per (period): (adult stage, in situ reporter) PMID:11106063
- promL (prominin-like): (pupal stage, in situ reporter) PMID:30307770
- srp (serpent): (embryonic stage 15, northern) PMID:8187633; (embryonic stage 16, northern) PMID:8187633; 3 more
- Ama (Amalgam): (embryonic stage 16, immunohistochemistry) PMID:3141062
- PRAS40 (Proline-rich Akt substrate 40 kDa): (third instar larval stage, RT-PCR) PMID:22264732
- en (engrailed): (third instar larval stage, in situ reporter) PMID:7796812
- Lsd-1 (Lipid storage droplet-1): (embryonic stage 15, protein expression) PMID:21035762; (embryonic stage 17, protein expression) PMID:21035762; 1 more
- Sox14 (Sox box protein 14): (prepupal stage P1, immunohistochemistry) PMID:20803583
- Fur1 (Furin 1): (adult stage, RNA in situ) PMID:1545235
- path (pathetic): (third instar larval stage, in situ reporter) PMID:7796812
- Taldo (Transaldolase): (larval stage, western) PMID:12459274
- ush (u-shaped): (third instar larval stage, western) PMID:20005803
- vkg (viking): (embryonic stage, in situ reporter) PMID:8725239; (adult stage, in situ reporter) PMID:8725239; 1 more
- prd (paired): (adult stage, RNA in situ) PMID:15056610
- Adh (Alcohol dehydrogenase): (embryonic stage 17, RNA in situ) PMID:12622732; (larval stage, in situ reporter) PMID:2107121
